oncosis (GO:0070267)
Homo sapiens, miEAA, GO Annotations indirect mature

microRNAs (9):
- hsa-miR-106b-5p
- hsa-miR-155-5p
- hsa-miR-17-5p
- hsa-miR-205-5p
- hsa-miR-20a-5p
- hsa-miR-20b-5p
- hsa-miR-519d-3p
- hsa-miR-590-3p
- hsa-miR-93-5p
